16470729-Table1
Homo sapiens, Harmonizome dataset GeneSigDB Published Gene Signatures

Study: PMID:16470729
Link: http://genesigdb.org/genesigdb/signaturedetail.jsp?signatureId=16470729-Table1
Set type: PubMedID
Association: gene-PubMedID associations by PubMedID of publication reporting gene signature
Measurement: association by data aggregation

Genes (9):
ADAMTS2, ARAF, EDN3, EXTL1, FN1, HS6ST1, ITGA10, SFRP4, SLMAP
